# TG(22:1(13Z)/14:0/22:1(13Z))

Organism: Homo sapiens
Source: Harmonizome dataset HMDB Metabolites of Enzymes
Set type: metabolite
Association: protein-metabolite associations by manual literature curation
Measurement: association by literature curation

Genes (34):
PNLIPRP2, MOGAT2, APOC3, CD36, MOGAT1, CPT2, DGAT2, LIPE, P4HB, SLC27A1, CPT1B, APOE, APOA4, LIPC, CETP, PNPLA4, APOA1, CPT1A, PNLIP, DGAT1, MTTP, LIPA, PLB1, LIPG, PNPLA3,
LIPF, APOA5, CES1, MOGAT3, PNLIPRP1, CEL, MGLL, APOB, LPL

Link: http://www.hmdb.ca/metabolites/HMDB51408
